TAS2R19 (Homo sapiens): relations recorded in curated interaction databases

TAS2R19 interacts with ABCB1 (BioGRID) [PMID 33961781]; ATP5F1A (BioGRID) [PMID 33961781]; ATP5F1B (BioGRID) [PMID 33961781]; ATP5F1C (BioGRID) [PMID 33961781]; ATP5F1D (BioGRID) [PMID 33961781]; ATP5PB (BioGRID) [PMID 33961781]; CAV1 (BioGRID) [PMID 33961781]; CERS6 (BioGRID) [PMID 33961781]; ECSIT (BioGRID) [PMID 33961781]; GAP43 (BioGRID) [PMID 33961781]; GOLGA5 (BioGRID) [PMID 33961781]; LNPEP (IntAct/BioGRID) [PMID 32296183]; MMGT1 (IntAct/BioGRID) [PMID 32296183]; NDUFAF1 (BioGRID) [PMID 33961781]; PAG1 (BioGRID) [PMID 33961781]; PGRMC2 (IntAct/BioGRID) [PMID 32296183]; PVR (IntAct/BioGRID) [PMID 32296183]; SERINC1 (BioGRID) [PMID 33961781]; STXBP3 (BioGRID) [PMID 33961781]; TMEM14B (IntAct/BioGRID) [PMID 32296183]; TMEM167B (IntAct/BioGRID) [PMID 32296183]; TTYH3 (BioGRID) [PMID 33961781]; TYW1B (IntAct/BioGRID) [PMID 32296183]; VPS26A (BioGRID) [PMID 33961781].